Organism: Homo sapiens
Source: DSigDB
Evidence: text mining of abstracts

Genes named with it (8):
- CD4 (CD4 molecule): PMID 22614935, 21317595, 20177974, 21317590, 23558760
- PNOC (prepronociceptin): PMID 20061095, 21671107, 22119647, 22002899, 22037640, 22614967
- OPRK1 (opioid receptor kappa 1): PMID 24765257, 21114985, 20336435, 24274990, 24274990
- CYGB (cytoglobin): PMID 20607647, 23537174, 21247284, 21515002, 22845044, 21332315
- OPRM1 (opioid receptor mu 1): PMID 21948099, 21866885, 20577717, 22786460, 24765257, 20940013
- COMMD3 (COMM domain containing 3): PMID 22873189, 22980449, 21936751, 24715663, 21852093, 22626890
- CYP2C8 (cytochrome P450 family 2 subfamily C member 8): PMID 20607647, 22092298, 19904716, 19904716, 22148986, 22369095
- CDT1 (chromatin licensing and DNA replication factor 1): PMID 23537174, 23376546, 23376546, 22975888, 23087138, 23087138

Compound: buprenorphine
